Organism: Homo sapiens
Source: Harmonizome dataset GeneRIF Biological Term Annotations
Set type: biological term
Association: gene-biological term associations from literature-supported statements describing functions of genes
Measurement: association by literature curation

Genes (16):
- ADIPOQ (adiponectin, C1Q and collagen domain containing)
- APP (amyloid beta precursor protein)
- CD40 (CD40 molecule)
- CD40LG (CD40 ligand)
- CRP (C-reactive protein)
- ESR1 (estrogen receptor 1)
- IL10 (interleukin 10)
- IL4 (interleukin 4)
- ITGA2 (integrin subunit alpha 2)
- LTA (lymphotoxin alpha)
- MMP9 (matrix metallopeptidase 9)
- RAC1 (Rac family small GTPase 1)
- STAT6 (signal transducer and activator of transcription 6)
- TNF (tumor necrosis factor)
- TNFSF12 (TNF superfamily member 12)
- TRAF2 (TNF receptor associated factor 2)

Gene set: scd40l
